CUL5 (Homo sapiens): relations recorded in MSigDB transcription factor motif sets

CUL5 has its expression controlled by ARNT; E4F1; MAX; MYC; PAX3; SP1; SREBF1; ZBTB14.